NR4A1 (nuclear receptor subfamily 4 group A member 1) (part 3 of 3)
Homo sapiens, TFLink, small- and large-scale evidence

Targets, continued:
SLC38A1, ANLN, UBE2M, TSLIG2, ZBTB45, C12orf76, FMNL3, HOXA6, CST9, RPL22L1, PPP1CB, RPL34, LARS2, RRM1, AAR2, SLC25A20, RGL1, DLGAP5, FAM3D, NAGK, MAFA, UBE2J2, BKGD, PTCD1, PLK1,
SREK1IP1, UBAC2, CCNI, SLC26A2, PRKCI, WDR48, P4HB, MEIS1, VPS37A, BBIP1, HYPK, ZNF749, ST3GAL2, MAD1L1, GARS1, TAPBPL, OPLAH, NTPCR, TMEM115, OR4D9, TXNRD1, CCRL2, SEC61A1, PLCB2, IGLV3-9,
GPR155, GCC1, ADAT1, PLS1, TCHP, PATL1, ZSCAN5A, NCOA5, ZNF675, RLIG1, MRNIP, PKN3, NOL7, GPR160, RABEP2, VPS54, GABPB1, TIMM13, TEFM, ZNF200, CEP164, IPCEF1, RIOK2, IREB2, RXFP3,
CCDC149, GTF3C3, AFF4, WDR7, USO1, SSR3, CT62, CEACAM7, CYP51A1, FGF17, ACOX2, CDK5RAP2, RBM5, LARP1, PNPT1, POLE, ABCG1, INKA2, CCDC15, EFCAB14, METTL2A, DGAT1, UTP15, PRDM8, GRB2,
ZNF414, PHKA2, CTPS1, PRSS35, TSEN15, NPAS2, SERPINE2, PEX6, AARSD1, CNPY2, MRPL54, KRCC1, METTL18, IKBKB, MED23, PLPBP, APC, EIF2A, ERLEC1, GOLIM4, IMPDH1, LSM7, CMPK1, USP50, CNOT1,
DNMT3A, RBAK-RBAKDN, B4GALT2, RPS9, UQCRB, SDSL, APP, ASAP2, ALG13, HOOK3, MED13, RANBP10, PARN, ZNF700, MRPS2, TRIM69, CLYBL, GGNBP2, MLLT1, TRIM46, P2RY6, UBE3B, PRKRIP1, MTMR12, INTS9,
STEAP4, ASB3, VAT1, ZBTB44, ACADSB, TOR2A, TTLL13, USP39, FAM117B, MRPS15, GANAB, PPP3R1, RAET1L, RHEX, ARHGAP36, PER3, CRACR2B, MIMS1, RBM25, ZDHHC12, UBE2E3, FDXACB1, BAP1, H2AC21, DTD1,
HMBOX1, ACBD6, SNAPC3, EMG1, NDUFS4, CIPC, GLT8D1, XYLT1, FRS2, GRK2, FBXO8, LDHC, STKLD1, KIF7, CDYL, GASK1A, PDCD6IP, SLC25A11, PHGR1, WSB1, COA4, ACTRT3, DLX6, TBC1D16, NME7,
FFAR2, CHFR, ABITRAM, ZNF26, CENPW, EXOC5, RPL31, NTAQ1, FAXDC2, PMAIP1, ZNF365, CCT4, APEX1, EPDR1, MPND, RNF113A, KPNA2, TESK2, SNX18, RGS19, FH, PSMC3, FTCD, DNPH1, ST3GAL6,
MPI, LYVE1, STEAP1B, ANAPC2, RPL36AL, CFAP54, NRF1, PDCD6, LIMD2, EPS15, LGALS9, YRDC, RSPH1, ORMDL1, WDR6, COMMD1, NOA1, ZHX2, MMACHC, CYP20A1, TSPAN14, COA3, STK11, SRPK1, LGALS2,
SMYD3, PTCH1, GLMN, MRPL43, TROAP, SKA2, TUBA1C, DUSP1, FBXO36, REXO5, VAMP5, TATDN2, MIEF1, SATB2, CREB3, TP53, ACSM3, TIMM10B, ANP32A, MARCHF8, DNAJC1, DSCC1, DPM1, TAF5L, C21orf91,
RBM26, MRPL47, ARRDC4, HERC1, ESS2, ABT1, DMRTB1, RIOK1, HERPUD2, RPL10A, NDUFA6, CCDC136, GCA, BRAP, CLIC1, SZT2, GALNT5, CWC25, CCAR1, IFIT5, RPL24, CPSF3, TNFSF13, HDAC5, ZNF232,
CKS1B, PPIG, AGTRAP, TADA3, BYSL, KAT2A, NUGGC, MPO, SLC48A1, NDUFA11, CPM, URGCP, TMEM87A, CHM, PPAT, JAK2, TPRN, SSPOP, MTR, EVI2A, SUCO, ARRDC1, EXD2, JADE1, CDCA7L,
TSKU, TUBGCP2, IST1, BOD1L1, P2RY8, RPL18, MON2, CD3E, SESN3, NOL11, DZIP3, SERTAD3, PLD3, SPART, TMBIM6, DNAJC16, PGP, ARL2, BAIAP2L2, PDZD7, MYL6B, CTU2, TMEM41A, DOCK2, SUSD3,
GOLGB1, RUBCNL, CD1C, OSBPL7, HYCC2, SMIM8, TMEM18, LMO7, PI16, BRMS1, U2SURP, KATNBL1, TIMELESS, MOGS, ZNF808, NUDT4B, ACAD9, AP1G1, PPP2R5E, PRDX5, ZNF791, SSBP2, CEP131, TUT7, ATP7A,
PDAP1, KLF6, NARS1, RGS18, WSB2, ZMYM6, BBS1, INTS8, CFH, INTS2, ABRAXAS1, TMEM205, SEL1L3, GIMAP1, HNRNPUL1, JKAMP, DUSP12, IK, TPX2, ZNF598, PTPN6, ANAPC11, RASGRP4, ALG6, OPTN,
CALM2, MBNL1, FYB1, CAB39, GXYLT1, TSPAN10, NBPF1, MEF2B, RAD9A, USP11, FAM220A, PLEKHM3, PSMA3, NSMCE3, CCDC121, ZNF529, AVPR2, TGFB1, ZC3H12A, B4GALT3, YKT6, CD274, RPS18, GPR35, PMVK,
NIPSNAP2, COX6C, TMTC2, RBM15, CAMK2D, CLEC11A, LDHA, MTRF1, TNK2, SLC51B, NPFF, PTOV1, PKD2L2, POLG, UBE2B, DHX16, RPS11, FRMD8, DBI, MYSM1, CST3, BNIP3L, NCOA4, FGD2, MCRIP1,
WASHC2A, IGDCC4, TOR1A, FAAP24, CFAP96, ZMAT1, RBM28, MTIF2, ZNF785, CRELD1, ZNF771, SAMD10, NFS1, SEC62, GNGT2, ZNF391, DENR, MAST2, INKA1, HOMEZ, MTHFD2L, JAK3, FBXO24, ARSJ, TSPOAP1,
LYPLA2, ADSS1, RIPK4, TIPRL, LIMD1, ZNF837, DLL1, HOXA10, GRAMD2B, CSNK1E, EXO1, GPATCH8, AGL, RLIM, MED19, DNAI1, TIMM21, THADA, PARK7, BRI3, ZNF425, TMEM129, CCDC62, PARP2, PRRC1,
HECTD4, RND3, TRDMT1, NDUFAF3, ZNFX1, CEP350, ZNF552, PRELID3A, KIAA0930, SGK3, BLOC1S3, ZFAND3, SLC25A51, TMEM222, ZNF589, MAGI3, PTH2R, HECTD3, AP3S1, VPS45, KCTD1, CREM, DPM3, B3GNT3, PDE8A,
MINDY2, EXOC2, ARHGEF38, DYNLT5, ASL, DENND2B, ESF1, MDH1B, ITFG1, ZFP2, TYROBP, INO80B-WBP1, CCSER1, SLC25A23, VPS53, ZNF2, NOL9, TUBD1, ARL6IP5, CCL4, SMIM35, NBPF11, ANKRD11, ETV5, TFB2M,
MINDY3, HAUS5, ZC3HAV1, GHR, DAGLB, MYL6, KCTD2, TSLIG1, TMEM161B, POLE2, STK17A, PIAS1, CDK17, RRAS2, PEX11A, PLXDC1, ARRB2, TMEM223, PEX13, DDX23, SLC8A2, ANXA11, PARP8, SLC49A4, GUCD1,
FZD8, THAP7, GPATCH2, ASNS, NAT10, FNTB, DYNLT4, AFTPH, GANC, GABPB2, BMAL2, RBM18, RUFY2, DHX29, TBKBP1, HSDL2, H2BC15, ATP5F1E, CNTD1, PGAM1, ADO, KLHL21, UNC13B, STYK1, FXYD2,
PGBD5, PMF1, ALG9, MADD, MTMR9, RNF167, ZNF620, AOAH, CPSF2, ZNF501, RNF7, UBA7, POLA1, SURF6, UBFD1, KIAA0232, IGFBP7, TECRL, YPEL4, ATF7-NPFF, LRRC8A, PAF1, MOSPD3, NFE2L2, GTPBP4,
CRK, PDE1A, MRTO4, SLC35B2, ARRB1, HSD17B11, MBD5, PPOX, LIG1, SLC19A2, RAP2B, MCAM, LRIG2, MYO18A, IL6ST, TTC9C, LAMTOR2, MAPDA, SEMA6A, NFYA, HFE, ABCB10, ATP6V1G2, MTG2, STOML1,
TMCO1, DPH1, RIPK2, C3AR1, ARFGAP3, NMRK1, HNF4A, RAD23B, KHSRP, TRIM65, ZFAND5, GRM2, PPM1B, PTEN, FNBP4, ARRDC3, ZDHHC16, KCNS2, NECAB3, PPIB, TNRC6B, SRFBP1, GAR1, HDAC7, GOLT1B,
RPS3, ACTR5, FRA10AC1, DUS1L, DSTYK, KDM4B, VEGFA, PSIP1, ZNF582, BMAL1, GP1BB, ATG12, CDK12, PLBD1, HDGFL2, SERPINB6, OGN, RBM4B, WIZ, S100PBP, UFD1, CAMKMT, NAA16, RASAL2, RTEL1-TNFRSF6B,
MAP4K1, ATP8A1, TP53I11, UPF2, SESN2, PSAP, UTS2B, RSL1D1, SPEN, ACBD4, COA6, SLC25A42, IDH3A, VPS26C, HOXD12, DBNDD1, ENO3, IMP4, ZFYVE9, SKIC2, PDE4C, IRF8, PSME1, TMEM229B, CCDC134,
ZNF830, LYPD5, CCDC186, OR52K1, PREPL, ARFGAP1, EIF3J, ALG10B, KLHDC4, UBE2V1, UBA5, COBLL1, MGAT1, BCL2L14, TTLL5, H6PD, MBOAT2, SNX17, RASSF4, SLC39A10, KIAA1143, PIK3R1, HAUS2, SPAAR, ZNF576,
SLC1A5, LFNG, PIGG, VAPA, TRIM33, PCDH9, CIRSR, SNAP23, TTC7B, PAIP2, ELL, LPIN3, TMED10, MAN2A2, MRS2, ARL14EP, RBM27, MIX23, PPIH, IPO8, MARVELD2, GPR6, CENPT, MAP4K4, PIP5K1A,
ZNF593, STRADA, PPFIBP2, ATAD2, PHF7, PLEKHG2, PLA2G4B, ZNF599, ERCC1, RFC1, IER5L, GUCY2C, MRPL20, NBR1, CYP11A1, SSR1, ADPRHL1, SPSB1, RSL24D1, IMMT, NAGLU, SPCS1, SRSF3, AGO3, MS4A7,
H2BC11, ABHD15, KBTBD6, ALG8, PSTK, RGS12, PHIP, MCM5, STIL, TMEM184C, COQ5, IGFL4, RIIAD1, LMNTD2, RPL39L, OR4D6, PRKN, DRC3, GET3, ZRANB2, ITGB8, WRAP53, SMIM10L1, CEP41, CDK5,
P2RY11, ABHD5, TWNK, AIMP1, GEMIN8, ZFP1, STT3B, ANKRD13A, TPGS1, SYP, UTP6, GPATCH4, GRSF1, EPS8L1, MIS18BP1, ZNF384, ARL5A, PRR4, ASB4, NUP205, KIF1B, CPSF4, RANBP2, KRABD2, ANKRD33B,
KMT2D, NLGN1, ABL1, BUB1B, ZNF527, AK9, OOEP, TRAFD1, MARK4, FKBP14, CYB5A, DNAJA2, ANKRD55, MAX, ARSI, UIMC1, PAN2, FAM217B, SFSWAP, SEMA3C, SUPT7L, DYNLRB2, FAP, KCTD15, MED13L,
NEURL2, BDH2, ZNF746, PACSIN2, FDX1, MYO9A, SNAP29, PTPRO, ATP2B4, CEP70, LRRC61, GALNT1, BLOC1S5-TXNDC5, SDR39U1, ZWINT, MTFR2, GBA2, DRC2, TCEANC2, MANBA, PYGO2, LTN1, AUNIP, PTPN18, ARMC1,
SLA, TRPM4, MRPL16, ATP5F1C, HLCS, DUSP14, FPGT, SPMAP2L, RFC2, ATL2, IRF2BP2, POFUT3, NDFIP2, TSFM, SYMPK, GAB1, DDOST, FASTKD4, ZNF461, LRMDA, ESYT1, HASPIN, ANKRD24, AK4, DOT1L,
BLMH, MRPL32, VTA1, TXNRD2, ABCD2, CBX4, PSMD13, H3-3A, SLC3A2, AWAT1, CRIPAK, TBC1D30, RIC1, LRPPRC, S1PR3, WASHC4, SLC25A36, CUL1, LRRC49, SPIN4, HAUS7, PPA2, SERTAD2, SMARCD1, MBTPS2,
PTPRS, ACY3, PSMB7, CHP1, TMEM41B, NUDT9, MBNL3, GSTO2, FDPS, PFKM, OSBP2, PHTF1, GLIS2, ZNF398, ACTR3C, SPECC1, PPP2R5B, MARCOL, MGRN1, RESF1, LRWD1, TECPR1, CHD9, COX5B, DESI2,
CASP9, NLRC4, TMEM135, MAPK8IP3, TBL1XR1, GTPBP2, CARMIL1, NAA38, SNAI2, WWTR1, ADNP, TMEM186, RNASE4, TM2D3, HAT1, WDPCP, ZNF280C, ZNF687, RPUSD2, ABCE1, KIF27, NID1, SMARCAL1, LDAH, CLSPN,
ARL11, ZFAND2A, SLC12A9, NARS2, EHMT1, HYCC1, MTIF3, SLC7A7, EIF2B4, KEAP1, TUFM, LONP2, FOSL2, GORASP2, EFHC2, SH3GLB1, TXNL1, STAP2, DEPDC1B, C8orf76, PAAF1, MST1R, MORC2, LDB1, MAML2,
PLA2G6, AFG1L, CDH23, IARS1, PTK2B, ZNF619, ACOT8, TRAPPC2, MAT2B, MYC, NCEH1, MFN1, PHF3, STK40, TMT1A, POLG2, IGLV3-10, CARS2, CHSY1, HIPK1, ZNF174, NXF1, ACBD5, ZMYND12, ZKSCAN2,
KCTD8, CABLES2, ZSCAN31, TSGA10, COXFA4, CSRP2, TMEM259, SFR1, PBRM1, DLGAP4, RCSD1, UROS, XPO6, ARMC8, CATSPERB, TMEM221, COX7B, NEU4, TOMM40L, VPS25, COMTD1, EMC3, FHIP1A, MIER3, ZC3H3,
MAEA, MKRN1, PPP1R16B, AMD1, SLC7A6OS, MYL11, LMBRD2, UQCRH, CCDC159, NDUFA3, GATM, NCOR2, PCDHA8, ARPC5L, AMPD3, CCL19, PLEKHF2, SF3B6, PFN1, CHORDC1, CYP1B1, FIG4, PSMB10, PSMG1, TAMM41,
ANXA2R, RALGDS, C1orf198, TMTC3, NFATC2IP, SYS1-DBNDD2, AMZ2, ELP5, ZNF639, TBC1D2B, ENDOV, DHX8, CEBPG, NCBP2, CMTR2, ZNF697, SKA3, KDM3A, CETN3, BAG1, DPAGT1, SH3GL1, PTCD3, AAGAB, AP3M1,
MBOAT7, FBXO7, CDC42SE1, ITPKA, SMCO1, SIRT3, OTUD4, BRF2, SMAD2, CDC26, HSD17B12, SDC1, H2AC11, ZNF148, ATAD1, B9D1, IFNGR2, ICE1, ECT2, FAM149B1, ENGASE, MRPS21, GPBP1L1, ANO10, WDR12,
VEZF1, STIM1, LRP2BP, TPRKB, QRICH1, PIK3C3, EIF6, SEC24A, MRPS28, PHC1, IFT20, NADK2, RAB13, USP10, TNPO1, OSBPL9, PCBP1, TMEM128, UBXN1, HEXD, RO60, AP2A2, DKFZp434P228, NLK, GIT2,
CCDC61, POP4, SRF, LAX1, GRAMD1A, HECTD1, ATP5MC2, ZFAT, OSBPL8, CALCOCO1, THOC6, ZNF267, MAPK3, MFSD8, ESCO2, KIAA0513, RASSF2, EIF4ENIF1, NOC3L, PPP1R9B, GNAQ, CSNK1D, SFT2D1, GORAB, CEP83,
TAB1, RPL19, BCL2L2, PCID2, S1PR4, DNAJC24, ITGAM, TIMM23, SAMD3, AGBL5, RPS17, KAT2B, NCBP2AS2, AP5M1, TOP1, CAST, DLEU1, EHMT2, CNOT12, ATP6V0C, MARK2, SIPA1L3, EIF3D, GIMAP2, PSME3IP1,
FASTKD1, NDUFAF1, TRIR, FGGY, VPS8, QTMAN, ZMYM1, LONRF3, TNNT1, AP3D1, NEK6, CUEDC2, POLK, MRPL36, KIN, LNX1, PI4KB, ANKMY2, PDF, RHBDF2, FUT1, BCAS2, PEMT, HES1, YTHDF3,
PRMT2, PSME3, MICU1, MCM10, MTRR, EML2, TFEB, SETDB2, LILRB1, HOXA9, ITIH5, C1orf105, NEK10, MYL10, TOM1, CLEC7A, PITPNB, SOX7, ZYX, ZNF16, ARMH3, SLC18B1, IMPA1, SMARCA2, RFT1,
KIF16B, PPM1F, SF3B5, CZIB, SON, RPP25L, PSMD6, TRPM7, EFTUD2, KCTD3, ZNF221, CCT6A, CAVIN2, DDX19B, ANKRD46, VPS9D1, HYLS1, ABTB1, ECHDC2, HSPB1, RPS24, VWA8, MFAP3L, DPCD, RHOH,
P2RX1, ELP1, WDR43, TBC1D13, SLC4A2, CARD8, LAMA2, TIAM2, BCKDHA, SREK1, COLGALT1, ZNF547, S100A5, LAIR1, CCDC93, MGAT4B, PFKFB3, FBXO38, NAP1L1, BLOC1S2, ESRRA, GALE, IFI27, SRRM3, PRPF18,
MCM4, NR4A2, DDX18, ATG10, CDKN2A, TMED5, SAYSD1, PRUNE1, IL1R1, PNKP, ATP13A4, DNAAF10, MED12, ZFYVE16, KHDC4, SLCO5A1, DERPC, PRPF31, DRC10, ZC3H4, ARID1B, H3C1, FAM89B, MTMR2, INTS4,
SELL, GON7, WDR75, CCNG1, PHF23, EBPL, KANK2, COTL1, HERC4, SGO2, MRPS26, EHBP1, MYH9, NEGR1, FHL2, PMEL, MLLT3, IPO7, DAB2, ZMYM5, ECI1, HADHB, ZNF776, TRAV14DV4, CDC14A,
MED1, TRAPPC5, SOCS4, FANCG, CHD4, DNAJB1, PCYT1A, HAUS8, ELOA, AVIL, ATAD3B, ACO2, MAP2K5, MRPS11, IL7R, DLST, ZBTB41, TBCE, GDAP1, FBXO43, JOSD1, FAM20B, TAS1R1, NT5DC4, PLAC8,
PRKDC, MIGA1, CLCN3, IRF2BP1, HADH, ALAS1, IQCB1, MRPL2, SLC26A10P, ANKRD42, HAPSTR1, CCNH, ERMN, TTC28, GIGYF1, SLC30A7, UFL1, PLEK, COX4I1, SAMM50, TRIM15, DNAJB2, SLC4A1AP, NAPA, MCCC1,
ALG14, LETMD1, SPRY2, DMAP1, GTF2A1, PMS2, PHLDB2, CALCOCO2, NUP98, EIF2S2, ADGRG7, IL23R, CFAP68, RAB11FIP3, C17orf67, AP1S1, BANP, STK11IP, RUSC2, C20orf96, C3orf38, IRGQ, SF3B3, CDK2, ARMCX5,
ZNF614, KCNMB3, APOOL, SEC31A, TK1, PTX3, TIMM22, XPO7, TANGO2, TMT1B, VPS29, UTP25, BLOC1S6, MCRS1, ATF1, ZNF511, AXDND1, ORC5, TTLL7, CSMD3, MASP1, SLC27A3, SETDB1, ZER1, GTSF1,
DR1, CGN, KCTD6, CTNNA2, GABPA, GHRL, NETO2, TYMP, G6PC3, MAP3K8, DCAF16, TCF4, WDR13, PIGW, SLC9B1, SRSF2, CNOT3, CBFA2T2, THBD, ZNF879, ATM, ARHGEF11, CCPG1, SEC24C, RGS9,
RBM8A, OSCAR, RSPH3, ELOVL6, CYB561D1, ODR4, HACD2, CXCR5, SLF1, TNNI3K, ADNP2, KCNE2, LOXL3, TMEM208, SUZ12, SYF2, PGD, LIMS2, UCP2, YIPF5, TNF, TUBA1B, FAAP20, TRIAP1, HSPB9,
KCTD16, TFPT, KCNIP2, ZNF143, CCDC18, UBXN2A, UTP3, FOXK1, ARHGAP5, AZI2, ECD, ATMIN, KBTBD2, TRMT10C, TULP2, DNAJB12, SRRM5, PAFAH2, LMNA, NOS3, UQCRQ, HADHA, C18orf32, SLC39A13, RAG1,
RASA2, DNAAF8, RPL32, ST3GAL5, ATXN7L1, MRPS18C, ALDH18A1, MRPL11, ATP6V0A1, PLB1, TAF9, NUBPL, MCMBP, HEATR1, DHX33, TGIF2, CCDC57, TRMT11, UQCC1, SHTN1, MTREX, NFYC, OGT, YAP1, SDHC,
KHDRBS1, F12, ZW10, GSTCD, ADISSP, CD84, PPP1R3F, SETD5, CEBPA, KRIT1, ERVK3-1, NUDT5, FGF18, LMBRD1, PIDD1, ERGIC3, ITPR2, MAP3K1, PPP4R3B, NAGPA, SNX25, OAZ2, ZFP36, STXBP5, MSI2,
MORC3, FAM221A, FBXL3, NCAPG, CATSPERD, CDC7, SASH3, CDK13, PNPLA8, DNAAF4, DARS1, HTD2, HIF1AN, LXN, GCLC, AARS2, NCR2, CHCHD10, LEF1, HNRNPAB, ZDHHC7, RAD51, ATP1B2, S100A2, N4BP2L2,
H2AC12, CTSZ, REV3L, PDCD4, POLR2A, BAZ2B, LRRC37A3, PNPLA4, PHC3, ADGRL1, RGL2, ULBP1, GADD45B, DENND1B, ZFR, RACGAP1, CASC3, TAB3, MAP3K10, MPP1, FAH, PSD4, FBXL12, C9orf40, DNMT1,
ANKRD13C, CMC2, PITPNC1, ZNF335, SLC39A6, CEBPZ, IER3IP1, CTH, IRAG1, C10orf143, NHERF2, FUT8, NFKBIA, ALG1L2, MDP1, RNPS1, ZNF266, ABL2, DCTPP1, COPS2, COPG2, FBXO11, TRBV25-1, TACO1, GINS1,
RPS27, DNAH7, SLC6A19, ANKRD16, MAGOHB, KCNH7, CCT5, SLC7A11, UQCC5, GLUL, ICA1L, DNLZ, CENPA, CDCA7, VPS13D, ACY1, CXCR3, VDR, PITPNM1, CLDND1, HSP90AB1, KDR, CWF19L1, TACC3, CLEC12A,
SNRPA, SPTY2D1, UTP23, HOXC6, AKTIP, DUSP11, PRRT3, FTSJ3, TUT1, ZBTB49, CBX3, DOCK10, CLASP1, ZNF805, DHRS7B, SYCP2, RPP30, HUNK, ZBTB10, SAXO1, SHQ1, ZNF79, LCMT2, PINX1, ARPC5,
IKZF5, ATP5MF-PTCD1, ATL3, MRFAP1L1, ZKSCAN4, PLD4, NPHP3, BCL3, MRM1, STAM, SNRPB, RNGTT, AP4E1, NMU, TAF13, IFNA2, MBP, MAP3K14, DBNL, XBP1, SIPA1L1, CPXM1, TBL1X, MCM9, LRRC37B,
C4orf46, DCAF8, FARSA, UBE2N, FAM222A, ERP44, FBXL19, EXD1, BICD2, BRD2, BOLA1, SSRP1, AADAT, CAMLG, PGBD2, CCDC191, SAXO6, PRKAB2, TRMT112, KDM4A, MED18, TDG, RASGRF1, FRYL, CDCA2,
DTX4, MCM8, CCNA2, NEU1, CTNNBIP1, TICAM2, HIVEP1, GYPC, PTGES3, HAX1, MACO1, KLHL27, PARP12, SF3A1, UBA2, GSDMD, SLC16A6, DIXDC1, RHOF, PHLDA1, CPSF7, EP300, SNX5, KDM3B, CCM2,
SPRYD4, NECAP1, NELFA, MFF, ABHD13, CRLS1, ZBED4, NLRP2, TEX22, ESYT2, ZBTB17, MAMSTR, MRPL28, WDR46, KHNYN, NSMCE1, CSNK2B, TOMM7, TMEM165, GLS, TFCP2, METTL25B, PCCB, MYH14, DCP1A,
RHNO1, NUP153, ASF1A, KPNA6, CPA6, OSGEPL1, DEK, SLC35G2, LY9, SELENOW, PACRG, ISG20L2, LAP3, SLC9B2, KLF10, RRP15, CNST, SMIM14, SIGLEC6, LRRC28, CCDC66, DENND4B, GSDMC, FASTKD5, ATP5MC1,
LGALS3BP, PRR15L, ZEB2, ANKS1A, RTN4, USP4, MYB, ADH5, RPL21, PAAT, TDP1, GLI4, NEDD8-MDP1, SARM1, TTC13, EXOSC9, CLMB, TRIB3, EXOC3L2, NSG2, NAGA, PSMB1, PTPA, DCTN5, STRA6,
ABHD14A-ACY1, OAS1, GATAD1, DNAJC18, TBC1D23, IARS2, IBA57, ASF1B, RAD9B, FBXO33, HCST, ZDHHC17, PPM1L, COMMD5, XRN1, LAPTM4A, CCDC127, SVIP, PSMA1, CALR, TMCC3, RAB14, RFWD3, MED12L, SLC12A2,
RPIA, RCC2, SDAD1, SNAPC2, BLTP2, COQ8A, ZNF747, MFN2, TRPC4AP, SEPTIN2, GATAD2A, PNPO, TMEM53, SIGLECL1, H2BC13, EEFSEC, SHANK3, RANBP1, CDK4, SRPRA, TRAF7, LRRC1, FRRS1, NANP, YIF1B,
TMOD3, SMARCD2, SLC25A40, DNTTIP1, PSMB3, ANGPT1, AGGF1, ITGB1BP1, TMEM230, REV1, NUDT16, PDK2, RPS19, AKAP8L, GLRX, PARP4, ARIH2, MYO1D, PET117, SLC16A5, DVL2, HMGB3, ZNF775, GPR180, UBE2G1,
STK3, YWHAE, CCDC194, MRPL18, ETS2, NUP160, SRP72, PRKACA, RAB33B, COPS7B, CUL4A, PAQR3, CLCF1, METTL25, EXOSC1, HIKESHI, SPATC1, NUCKS1, BBC3, ZNF366, FAM228B, KAT8, TMEM9, ATP10D, ZNF189,
CELF1, UBAP2, ZNF451, FAM135A, ZNF77, CALR3, ZHX1, TRPM2, HEMK2, GRHPR, BAZ1A, MYBPH, ALDH5A1, TTC4, CPED1, DNAJC25, USP30, GPAT3, SAV1, DNASE1L3, CMTM2, RNF213, ZNF567, FAR1, PLIN2,
POMT2, GRM7, ALG2, ADGRG6, CLPX, PTPN4, APLP2, WDR47, GOSR1, ALDH1A2, GIMD1, LRRC40, ADRB1, SNX14, RARA, BLZF1, BORCS8, NADSYN1, DDX3X, POLDIP2, SMIM5, DDX27, BZW2, FRAT1, ZNF217,
SMAP2, PALLD, ADSL, AP3B1, DUSP6, CTCF, FAF2, GLIPR1, ZNF875, MRPL39, RAPGEF6, ELMO3, TXNDC16, NDUFS7, FKTN, CLCN6, QPCTL, ELF1, CCDC86, RNF5, PPP1CA, THAP9, TLCD3A, VMA12, ALKBH2,
VCF1, TRAPPC13, CXCL2, DGLUCY, EIF5, MICAL2, RUVBL1, CCDC14, IKZF1, NTMT1, CSKMT, PRKAR1A, KIAA1328, SIAH2, RBM43, ARL6, SLC35E2B, MICOS13, UBC, TDRD7, TGFB3, MAPKAPK3, SNF8, CDC6, CDK19,
PTPRB, GLIPR1L2, CASD1, HSD17B4, MYO19, SHMT1, SLC38A2, N4BP2, RAMAC, SUN2, CRADD, ACOT11, UBE2D1, CSTF2T, SERPINH1, BIRC2, TSSC4, USP48, RAG2, KIF20B, GET1, INVS, RNASEH1, ATP2C1, C1orf35,
MTPAP, PDGFB, SAP130, MPLKIP, ANKIB1, TBXA2R, POLM, ZNF674, TMEM175, ZNF106, TEKTIP1, COG4, SMARCD3, VWA5A, SHCBP1, FOXP1, EIF2B2, NUP214, TASOR2, SESN1, SEH1L, THSD4, PRPF8, MRPS14, PRR3,
PTPN23, SLC35A4, KCNIP1, TNKS2, TSTD2, LTBR, SUMO2, CD55, PLPPR2, CEP55, SUPT16H, EIF4H, GTPBP1, ITGA2B, IFT70B, ZNF212, NCKAP5L, SERINC1, RBBP8, WDR90, TBC1D2, RAB9A, GAPDH, TSEN54, IL13RA2,
RNF24, ARHGAP11A, EIF3H, ARHGEF12, PIF1, ARID3B, ATP6V0D1, DHPS, ANKRD37, TMEM52, MRC2, TUBE1, TMEM43, FOS, TOB1, LIN37, RFFL, DHODH, TTLL1, AP3M2, TEDC1, TOMM5, C1RL, PDE4A, MYOM1,
CNKSR1, PRF1, ABCA7, PPCDC, APPBP2, RNF26, UBL5, P3H1, ERP29, GART, PPP1R15B, ZNF34, RBM3, GATAD2B, MRPS6, HIBCH, MRPL30, PRLR, CACNB3, KLHDC3, GRK5, PTCD2, FGD3, DDX47, CASP1,
ARFIP1, WNK4, IFNAR2, MGST2, MOCS2, ADIPOR2, NEK9, PACC1, QKI, STMN3, PLD6, SYNGR1, NR0B2, RASGRF2, IL21R, DCAF17, C19orf53, CNDP2, B4GALT5, DIAPH3, TSSK3, STK10, C9orf85, CCDC126, CDC42SE2,
PDE4D, FOXO3, USP24, STAT2, PRKD3, TRIM39, SMIM24, CNOT10, PTPRG, RNF145, GOLGA3, GINS3, BCR, ZNF518A, AKAP7, KIF2A, PHF1, APEH, DHRS4, MMS22L, TWF1, SRP9, TNS1, U2AF2, TM7SF2,
FRK, SSBP4, RIC8A, CYB5R1, PDCD2L, NQO2, ABCC1, PPP1R37, BCAT1, C12orf57, COMMD6, OGFR, HID1, NOSIP, GPATCH3, NET1, ZG16B, KSR2, TMX1, NHLRC2, VPS37B, LRCH3, C6orf136, FOXK2, DNAJC21,
ACOXL, SAMD8, MED20, AIMP2, INPP5K, ICAM4, CCDC25, CCDC107, RPS16, NSFL1C, RTN3, TK2, NAA35, ALDH7A1, JRK, CSTF3, GALNT7, SDHAF3, ZNF823, LAMTOR3, NCLN, LENG1, SLC38A10, FAM81A, HIPK3,
TNXB, LHFPL2, MIEF2, TMEM70, NUCB1, PDZD8, NT5DC2, TENT2, TMEM267, LRP3, FGFR1, CLCN2, INCENP, BSG, RBM42, LPXN, MLH1, NDUFA9, ODC1, SELENOH, RPL37, NCOA3, C2CD5, COX8A, SIKE1,
TCF12, ARFRP1, ZNF383, LIMA1, OAZ1, POLD1, CYB5R4, GPAM, YPEL3, MRRF, NIPBL, MRPL50, AIM2, CASP8, MTDH, PAFAH1B2, POLL, SPCS3, CMTM3, ZNF586, RAB10, FYN, RRBP1, SLC26A11, UPRT,
TMEM187, CAPG, XTBD1, PSG6, USF1, ZBTB25, ZSCAN2, BRPF1, CDKN1B, AVEN, SLC6A6, CENPN, RSBN1, PTPN11, ITGA5, DUSP2, POC1A, NUCB2, HSPE1-MOB4, DLL4, M6PR, DNAJC11, SLC29A3, PLAT, HOMER1,
PROS1, GRAMD1C, ODAD4, SLC25A12, GGA3, BFAR, BIRC5, ZMIZ1, SCFD1, PICALM, MLEC, SAT1, NEMF, TMEM238L, POGLUT1, THG1L, ENTREP3, RPS27AP5, JUNB, CNIH3, MCU, DLG2, LOXHD1, SNAI1, NIPSNAP1,
CAPN14, BCL6, SHLD2, HCLS1, ETV2, SF1, JUP, FMNL2, CENPS, STAG1, ZNF256, API5, IPPK, PNN, NUDT15, AHCY, BMPR1B, LSR, SAR1A, TCOF1, NSA2, TMEM168, GAS1, H1-10, UBE2I,
CYTIP, PTPN14, C4orf17, MMP2, SLC5A6, AAMDC, SNRPG, FBXO22, TRIM24, ARID3A, ITPRIP, SIVA1, ERV3-1, LGI4, TRIP4, ATP11A, UQCC4, RPL36, WDR53, GNPTG, PRH1, REN, TPD52L2, DAO, ATG3,
NOPCHAP1, APOO, ZSCAN30, CEP95, SPG7, PGS1, IFT140, PTGFRN, SLC2A12, ZUP1, SLC25A29, DDC, CCDC175, BEST3, C19orf38, CP, SPRYD7, POLR3F, KCNAB2, ZNF3, ARID4A, LYST, TDRKH, TADA2B, M1AP,
MEIS2, YBX3, DBF4B, LTAP1, ECHDC1, CARD19, ZNF138, PDIA4, C17orf75, ANKHD1, MEX3A, XYLB, ATP11C, WDR83, MEI1, CHD1L, FASLG, CHTOP, PHAX, SCP2, ERCC6L2, NDUFAF8, TSPAN13, EDIL3, BNIP1,
GNAS, CEP295, SUFU, MBD6, RFESD, DNAJA3, LY96, KPNA3, TESPA1, C11orf21, PHF20L1, PRPSAP1, PSMC1, CHCHD6, CERT1, METTL23, CCDC13, EPC2, TGIF1, ANXA1, FLT3LG, RPL10, SNU13, SARNP, IFITM3,
PRMT3, SP1, GCHFR, EIF2B1, SEPTIN7, TARDBP, MSMP, ZCCHC9, MAFF, RILPL2, PON1, CRBN, GABARAPL2, SRGAP3, SAP30, IFI16, TFCP2L1, ZBTB20, MMP11, PSMD5, HIRA, ETFDH, SIRPB2, SETD7, GSK3A,
ZKSCAN5, UBXN6, RBM14, CEP170, SHOC2, FBH1, DNAJB11, THYN1, PCBD1, TUBA4A, SLC39A3, SIK3, ATP5MF, HSPA4L, OSCP1, STEAP1, RABEP1, PITX2, DMKN, IGSF6, TMEM126A, RPS25, REX1BD, PHF2, RMDN3,
MTG1, LTB4R2, PIGY, LMO2, GMCL1, ATG5, CEP112, ARHGAP42, EDEM3, MLKL, ARHGAP30, ZNF460, PHACTR4, CTSD, FGF10, TMEM202, POLR3E, MBTPS1, CDC42EP4, ASAP3, TNFRSF11A, ASIC3, SNRPC, DHX15, PDGFRB,
MDH2, ANGEL2, CILK1, CISD2, NCBP1, QTRT1, NUP54, H2AC6, PSMD11, TRIM8, MCTP1, PIWIL4, CASKIN2, PPP1R1B, SPAST, NRROS, LTC4S, DIAPH1, ITGB5, POLR2C, TMEM170A, ASPM, TBPL1, NDUFB9, ISY1,
MMRN1, VTI1B, RHOJ, RBMS2, NDC1, EXOC6B, RRP1B, RDH5, HERPUD1, PUS7L, MAPK10, CCL22, NSUN3
